Kinase: STK11 (serine/threonine kinase 11)
Species: Homo sapiens
Database: KEA3, prePPI library
Content: binding partners predicted by PrePPI

Interacting proteins (952):
AAK1, ABL1, ABL2, ABTB2, ACACA, ACACB, ACADS, ACADVL, ACAP1, ACVR1, ACVR1B, ACVR1C, ACVR2A, ACVR2B, ACVRL1, ADCK1, ADIPOR1, ADRB2, AHR, AIPL1, AKT1, AKT2, AKT3, ALDOA, ALDOB,
ALK, ALOX15B, AMHR2, ANK1, ANKRD11, ANKRD54, ANKRD65, ANKRD9, ANKS3, AP2M1, APC, APC2, APCDD1, APOA1, APOE, APP, AR, ARAF, ARG2, ARPP19, ARRB2, ASB1, ASB10, ASB16, ASZ1,
ATM, ATP5F1A, ATP8B3, AURKA, AURKAIP1, AURKB, AURKC, AVP, AXIN1, AXIN2, AXL, B4GALNT2, B4GALT1, B4GALT7, BAG4, BAP1, BARD1, BARX1, BBS1, BBS2, BCAS3, BCL2, BCL2L1, BLK, BMP4,
BMP7, BMPR1A, BMPR1B, BMPR2, BRAF, BRCA1, BRCA2, BRSK1, BRSK2, BSG, BTK, BTRC, BUB1, BUB1B, C1QTNF2, CAB39, CAB39L, CABLES1, CABLES2, CALR, CAMK1, CAMK1D, CAMK1G, CAMK2A, CAMK2B,
CAMK2D, CAMK2G, CAMK4, CAMKK1, CAMKK2, CAMKV, CARD11, CASP3, CAV1, CAV3, CCDC136, CCL5, CCNA1, CCNA2, CCNB1, CCND1, CCND2, CCND3, CCNE1, CCNF, CCNG1, CCNG2, CCNK, CCNT1, CCNT2,
CCNY, CD2AP, CD44, CDC14B, CDC25A, CDC37, CDC42BPA, CDC42BPB, CDC42BPG, CDC7, CDK1, CDK10, CDK11A, CDK11B, CDK12, CDK13, CDK14, CDK15, CDK16, CDK17, CDK18, CDK2, CDK20, CDK3, CDK4,
CDK5, CDK5R1, CDK5R2, CDK6, CDK7, CDK8, CDK9, CDKL1, CDKL2, CDKL3, CDKL4, CDKL5, CDKN1A, CDKN1C, CDKN2A, CDKN2B, CDKN2C, CDKN2D, CEBPA, CEBPB, CFL2, CGREF1, CHEK1, CHEK2, CHMP1A,
CHUK, CILK1, CIT, CKS1B, CLK1, CLK2, CLK3, CLK4, COPS3, COPS4, COQ8A, COQ8B, CPT2, CRAT, CREB1, CREBBP, CRK, CRKL, CRY2, CSDE1, CSK, CSNK1A1, CSNK1A1L, CSNK1D, CSNK1E,
CSNK1G1, CSNK1G2, CSNK1G3, CSNK2A1, CSNK2A2, CSNK2A3, CSNK2B, CTNNB1, CTNNBIP1, CTNND1, CTSB, CUL1, CUL3, CUL4A, CYLD, CYP17A1, CYP19A1, D2HGDH, DAG1, DAPK1, DAPK2, DAPK3, DAXX, DAZAP1, DBH,
DCLK1, DCLK2, DCLK3, DDB1, DDR1, DDR2, DEAF1, DGKZ, DIPK1B, DIPK2A, DISC1, DLG1, DLX6, DMPK, DRD2, DRD3, DVL1, DVL2, DVL3, DYRK1A, DYRK1B, DYRK2, DYRK3, DYRK4, E2F1,
ECI1, EDF1, EEF1A2, EEF1D, EGFR, EIF2AK1, EIF2AK2, EIF2AK3, EIF2B1, EIF2B5, ELAVL1, EMD, EP300, EPHA1, EPHA10, EPHA2, EPHA3, EPHA4, EPHA5, EPHA8, EPHB1, EPHB2, EPHB3, EPHB4, EPHB6,
ERBB2, ERBB3, ERBB4, ERLEC1, ERN1, ERN2, ESPN, ESR1, ESR2, ETV4, EZR, F10, F7, FABP1, FAIM2, FANCA, FASN, FBP2, FBXW11, FBXW4, FEM1A, FEM1B, FER, FES, FGF10,
FGFR1, FGFR2, FGFR3, FGFR4, FGR, FKBP4, FKBP5, FKBP8, FLNA, FLT4, FN1, FOXE3, FOXL1, FOXN1, FOXO3, FOXO4, FRK, FRS2, FYN, FZR1, GAK, GAS1, GAS2L1, GATA4, GHSR,
GIT1, GLI2, GLI3, GLRA1, GNA11, GNAI2, GNAS, GNB1, GNB2, GNPDA1, GPX1, GRB10, GRB2, GRK1, GRK2, GRK3, GRK4, GRK5, GRK6, GRK7, GSC, GSK3A, GSK3B, GTSE1, GUCY2D,
H1-7, H2AX, HADHA, HBEGF, HDAC1, HDAC2, HDAC3, HDAC6, HEXIM1, HGS, HIPK1, HIPK2, HIPK3, HIPK4, HMGXB4, HNF1A, HNF4A, HNRNPA2B1, HOXA13, HOXA3, HOXB13, HOXB9, HOXD13, HOXD9, HRAS,
HRH3, HSF1, HSP90AA1, HSP90AB1, HSPA4, HUNK, IGF1R, IGFBP3, IHH, IKBKB, IKBKE, ILK, INPP5D, INPPL1, INS, INSR, INSRR, INTS1, INVS, IP6K1, IRAK1, IRAK2, IRAK4, IRS1, IRS2,
ITGB3, ITK, ITPR3, ITSN1, JAK1, JAK2, JAK3, JUP, KALRN, KDR, KIF23, KIT, KLHL10, KLK7, KSR1, KSR2, LAMB1, LARGE1, LATS1, LATS2, LCK, LDB1, LEF1, LHX1, LIMK1,
LIMK2, LIMS1, LINGO1, LMNA, LMTK1, LMTK2, LMTK3, LRP1, LRP5, LYN, LYPD3, LYPLA2, MACF1, MAD2L2, MAGED1, MAK, MAP2K1, MAP2K2, MAP2K3, MAP2K5, MAP2K6, MAP2K7, MAP3K1, MAP3K10, MAP3K11,
MAP3K12, MAP3K13, MAP3K14, MAP3K19, MAP3K2, MAP3K20, MAP3K21, MAP3K3, MAP3K4, MAP3K5, MAP3K6, MAP3K7, MAP3K8, MAP3K9, MAP4K1, MAP4K2, MAP4K3, MAP4K4, MAP4K5, MAPK1, MAPK10, MAPK11, MAPK12, MAPK13, MAPK14,
MAPK15, MAPK3, MAPK4, MAPK6, MAPK7, MAPK8IP1, MAPK8IP2, MAPK8IP3, MAPK9, MAPKAPK2, MAPKAPK3, MAPKAPK5, MAPRE1, MAPRE3, MARK1, MARK2, MARK3, MARK4, MAST1, MAST2, MAST3, MAST4, MASTL, MATK, MBD3,
MCC, MDFI, MDM2, MED1, MED12, MELK, MEN1, MERTK, MESP1, MIB2, MINK1, MKNK1, MKNK2, MLF1, MLYCD, MOB4, MOCS2, MOK, MOS, MRE11, MT-ND2, MTOR, MUC6, MUSK, MYC,
MYLK, MYLK2, MYLK3, MYO16, NAT2, NCK2, NEK1, NEK10, NEK11, NEK2, NEK3, NEK4, NEK5, NEK6, NEK8, NEK9, NFKB1, NFKBID, NHERF1, NIM1K, NKX2-5, NKX2-8, NKX3-1, NLK, NOTCH1,
NOTCH2, NOTCH3, NOTCH4, NPHP1, NPM1, NPR1, NR1H2, NR1H3, NR4A1, NR5A1, NRBP1, NRBP2, NRIP1, NTRK1, NTRK2, NTRK3, NUAK1, NUAK2, OTP, OXSR1, PA2G4, PAFAH1B1, PAK1, PAK2, PAK3,
PAK4, PAK5, PAK6, PARD3, PARP1, PASK, PCYT1B, PDGFRA, PDGFRB, PDPK1, PDPK2P, PDXP, PEAK1, PEX7, PGR, PHB2, PHF23, PHKG1, PHKG2, PHLDA3, PI4KA, PIAS4, PICK1, PIF1, PIK3C2B,
PIK3CA, PIK3CB, PIK3CD, PIK3CG, PIK3R1, PIK3R4, PIM1, PIM2, PIM3, PIN1, PINK1, PITX1, PKD1, PKIA, PKMYT1, PKN1, PKN2, PKN3, PLA2G2A, PLA2G6, PLCG1, PLD3, PLEKHA1, PLEKHG5, PLK1,
PLK2, PLK3, PLK4, PLK5, PLXNA1, PML, PNCK, PNPLA2, PNPLA6, PNPLA7, POMK, PPARA, PPARD, PPARG, PPARGC1A, PPFIA3, PPM1A, PPM1G, PPP1R12C, PPP1R13B, PPP1R16A, PPP2CA, PPP2CB, PPP2R1A, PRAG1,
PRKAA1, PRKAA2, PRKAB1, PRKAB2, PRKACA, PRKACB, PRKACG, PRKAG1, PRKAG2, PRKAG3, PRKAR1B, PRKAR2A, PRKAR2B, PRKCA, PRKCB, PRKCD, PRKCE, PRKCG, PRKCH, PRKCI, PRKCQ, PRKCZ, PRKD1, PRKD2, PRKD3,
PRKG1, PRKG2, PRKX, PRKY, PRLR, PROP1, PRP4K, PRSS50, PSEN1, PSKH1, PSKH2, PSMD1, PSMD4, PTCH1, PTEN, PTGES2, PTGES3, PTK2B, PTK6, PTPN11, PXK, PYGO2, RAC1, RAC2, RAD50,
RAD9A, RAF1, RARA, RARG, RASA1, RB1, RBBP4, RBL1, RBL2, RBM38, RCC1, RELA, RET, RFC1, RHOA, RHOB, RHOBTB2, RHOC, RHOT2, RICTOR, RIOK3, RIPK1, RIPK2, RIPK3, RNF31,
ROBO1, ROCK1, ROCK2, ROR1, ROR2, ROS1, RPA1, RPAP3, RPGRIP1L, RPS6KA1, RPS6KA2, RPS6KA3, RPS6KA4, RPS6KA5, RPS6KA6, RPS6KB1, RPS6KB2, RPS6KC1, RPS6KL1, RTEL1, RUNX3, RXRA, RYK, S100A14, SART1,
SBK1, SBK2, SCAP, SCRIB, SCYL1, SCYL2, SEPTIN9, SERPINB5, SFN, SFRP1, SFRP5, SGK2, SGK3, SGSM3, SH2B2, SHC1, SHH, SIAH2, SIK1, SIK2, SIK3, SIRT1, SIX3, SIX5, SLC25A20,
SLC27A1, SLC35C1, SLK, SMAD3, SMAD6, SMARCA2, SMARCA4, SMARCC1, SMC1A, SMG5, SMPD3, SNCA, SNRK, SOCS1, SOCS3, SORBS1, SOX15, SOX2, SOX3, SOX4, SOX7, SOX8, SOX9, SPDEF, SPEG,
SQSTM1, SRC, SRF, SRMS, SRPK1, SRPK2, ST14, STAT1, STAT3, STAT5A, STAT5B, STIP1, STK11, STK11IP, STK16, STK17B, STK24, STK25, STK3, STK31, STK32A, STK32B, STK32C, STK33, STK35,
STK36, STK38, STK38L, STK39, STK4, STK40, STKLD1, STRADA, STRADB, STUB1, STYK1, SYK, SYNJ2, TAFAZZIN, TAOK1, TAOK2, TAOK3, TBC1D23, TBCK, TBK1, TBL1X, TBL1XR1, TBX1, TBX18, TCF3,
TCF7L2, TDRD7, TEC, TEK, TERF1, TERF2, TERT, TESK1, TESK2, TFAP4, TGFB1, TGFBR1, THBS1, THOP1, THRA, THRSP, TIE1, TINF2, TLE1, TLK1, TLK2, TLR9, TNFSF11, TNIK, TNIP2,
TNK1, TNK2, TNKS, TNKS2, TP53, TP53RK, TP63, TP73, TPGS1, TRAF2, TRAF4, TRAF6, TRAF7, TRIB1, TRIB2, TRIB3, TRIM25, TRIM28, TRMO, TSC2, TSG101, TSSK1B, TSSK2, TSSK3, TSSK4,
TSSK6, TTBK1, TTBK2, TTK, TUBA1A, TUBB4A, TYK2, UBD, UBE2D2, UBE3A, UBL4A, UBXN6, UHMK1, ULK1, ULK2, ULK3, ULK4, USF2, USP11, VARS1, VAV2, VAV3, VCP, VEGFB, VPS72,
VRK2, VRK3, WDR48, WDR6, WDR77, WDTC1, WEE1, WEE2, WFDC1, WNK2, WNK4, WNT10A, WNT10B, WWOX, XRCC5, YBX3, YES1, YWHAB, YWHAE, YWHAG, YWHAH, YWHAQ, YWHAZ, ZAP70, ZBTB17,
ZEB2, ZRANB1
